cilium
Homo sapiens, Harmonizome dataset COMPARTMENTS Text-mining Protein Localization Evidence Scores

A specialized eukaryotic organelle that consists of a filiform extrusion of the cell surface and of some cytoplasmic parts. Each cilium is largely bounded by an extrusion of the cytoplasmic (plasma) membrane, and contains a regular longitudinal array of microtubules, anchored to a basal body. (Gene Ontology, GO_0005929)

Set type: cellular component
Association: protein-cellular component associations from automated text-mining of biomedical literature
Measurement: association by text-mining

Genes (850):
PKD2 PKD1 IFT88 KIF3A FOXJ1 SMO SHH CEP290 RHO PKHD1 RPGR NPHP1 ARL13B GLI3 BBS4 GLI2 INVS NPHP4 GLI1 DNAH9 RPGRIP1L OFD1 COA8 TMEM67 IFT20
ABCA4 NEK8 MKS1 DNAH5 RAB8A IFT172 DYNC2H1 BBS2 NPHP3 GUCY2D CC2D2A KIF7 SUFU PTCH1 RPGRIP1 AHI1 CNTLN BBS7 ROM1 SERPINE2 IFT80 ARL3 SSTR3 MERTK VANGL2
KIF17 TUBA1A DNAI1 RFX3 ALMS1 CEP164 B9D1 ARL6 RFX1 IFT57 FUZ B9D2 EVC2 TTC8 EVC PRPH2 BBS1 WDR19 PKD1P6 BBS10 RPE65 GUCY2C BBS5 IFT52 GUCA1B
KIF27 SPAG6 ADCY2 NPR1 DYNC2LI1 IFT140 NEK1 CALM2 CALM3 CALM1 DYNC1H1 RFX2 DNAH14 DNAH12 TMEM216 DNAI2 PKD1L1 MYO7A RCVRN VHL KIF3B CCDC39 LCA5 PRCD CEP131
IHH ANO2 CABYR DNAH11 PITX2 NEK9 BBS12 ODF2 LEFTY2 PACRG C2CD3 HYDIN KIAA0586 PCDH15 TTC21B SPEF2 CEP97 DNAH8 CEP152 RSPH1 CNGB1 IQCB1 FAM161A TTBK2 EFHC1
TULP3 BEST1 RBP3 DNAAF1 TTLL6 RSPH4A RSPH9 PLK4 DNAAF2 SPAG16 DNAAF11 CCDC40 RP2 IFT25 STK36 IFT54 MKKS GRK1 WDR35 PKD2L1 PRICKLE2 CETN1 IFT56 HDAC6 SCLT1
TTL CPAP MCHR1 TEKT2 IFT27 DNAJB13 DRC4 DPCD MAK RLBP1 DNALI1 TTLL1 ARPC4 TRPV4 DYNC2I2 WHRN SPA17 MUC5B RFX4 LZTFL1 AKAP3 CETN2 CDH23 DYNLT2 TCTN2
RAB23 DVL1 CRX CELSR1 IFT74 IFT46 INTU ARF4 SDCCAG8 IFT122 CEP135 SNED1 ODAD4 SAG CFAP52 FZD6 DRC2 DNAH7 PCNT PRKCSH ODAD2 NEK7 IFT81 EXOC5 UNC119B
RP1L1 POC1B CSPP1 GPR161 GFAP CNGA2 ROPN1 ADCY3 TMTC1 IGHV1-2 GLIS3 AK7 CYS1 TCTN1 CNGA4 LEFTY1 TTLL8 NRL CEP83 TMEM231 FZD3 HTR6 KIF24 ANKS6 VIPR2
TMEM237 DRC7 RDH8 WRNIP1 UNC119 TBC1D32 NME8 ANKRD6 VANGL1 TEKT1 LPIN3 RIC8B DNAAF5 USH1C JADE1 OCRL TRIP11 TULP1 DNAAF4 USP9X SNORD118 CCDC38 NOTCH1 BBS9 ACP3
NME7 RTTN ARHGAP36 CATIP TTC17 RFX7 PCARE EFCAB7 IQCE CFAP418 TBCC FGF8 TEKT5 IFT38 PDE6G FRMD6 TF PROM1 ALB CEP120 PCDHB16 INPP5E USH2A IMPG2 SLC26A8
MARCHF7 GALNT16 GALNT11 CEP89 DHDDS MTOR IFT22 ARL2 FTL CFAP97 FTH1 CCDC28B MNS1 CFTR ODAD1 DVL2 GLIS2 AKAP4 PDE6H RSPH6A NIN EVI5L AIPL1 CRB1 TBC1D30
MGAM DVL3 TTLL9 CELSR2 PDE6A PPP1R11 FAM161B PACS1 NCALD GDF1 USH1G SDR9C7 CLTRN MPP4 ADCY6 RSPH3 TMEM138 NEK11 GPC5 NEK6 ANKMY2 PDE6B WWTR1 GPR37L1 ODAD3
ZMYND10 ENTPD2 SPOP HNF1B CEP162 GAS1 CTSD S100A5 AKAP14 STIL GRK3 KATNAL2 ATP5MK INS XPNPEP3 TNPO1 ASAP1 ATP8A2 DCDC2 DYNC2I1 DAND5 AGTPBP1 ASMT TEKT4 UMOD
DYNLL1 C10orf90 CUX1 RDH12 NEK2 CC2D2B AGBL4 GAS6 PDE6D RGS9BP ALPP DNAH1 MFGE8 CFAP161 ABLIM1 NEDD9 DNAAF19 TUB IPPK IFT43 TAAR5 SNTN CEP70 CCNO KIAA0753
CCDC14 DAW1 PCM1 ADGRV1 CCDC13 EFHC2 CDKN2A SST IFT70B AQP2 PDC GPR22 FIBP DZIP1L LRAT PROM2 ADAMTS16 ROPN1L DNAL1 SEPTIN5 SPICE1 PARD6A ULK4 KIZ SEPTIN2
TJP1 AKAP1 C1D HHLA1 TCTN3 TTLL10 BEST2 ELOVL4 RP1 SPAG17 INPP5A SPMIP6 KCTD17 FTO CELSR3 SPRR2B CNGA3 CATSPERB CATSPERG CNTN1 BRWD1 CETN3 TSPAN9 ATMIN ALPG
DEUP1 ALPL ANXA1 CEP170 CEP192 GPBAR1 CERKL KNCN GSTM3 ANKH ARL13A PTPDC1 MAP4 BICC1 CILK1 CDK20 NEK10 WNT11 GNAT2 PDE1A SCARB1 OVGP1 SPEF1 DYNLT1 EZR
ADCY10 ANO1 PTGER4 HS3ST5 FBF1 TRAPPC3 KIF3C CEP295 CEP63 OPN1SW ANAPC2 GRB2 SUSD4 TULP2 ONECUT1 GUCA2A DNAH10 DCX RAB10 CCT3 SYNE2 DRC9 CEP76 ELSPBP1 TTC29
SOX17 INMT GLOD4 PKD1L2 ITGA8 ENO2 NES CD36 PDGFRA SSNA1 PDZD7 TTLL4 TAS2R38 CDON DCTN5 UFSP2 SLC47A2 SQOR SCARB2 NINL POF1B CEP41 FOXP2 NPS CNGB3
DZIP1 EXOC8 CEP72 PLK1 SPZ1 CD79A IQUB PTMS ULK3 GLIS1 LEF1 LEPR CCDC78 TPGS1 ADCY5 COBL TBPL1 LAP3 NME5 NKX2-2 PTCHD3 DGAT2L6 SSX2IP ATP6V0D1 LEP
TUBD1 OPN1LW NPFFR2 REG3G SFXN2 CHST3 RILPL1 FDFT1 MAPRE1 IER2 EGFR POC5 VEGFA PTK7 TFRC FN1 ARL2BP MAP6D1 MUC20 AXIN2 ARRB2 THEM5 CHRM5 SASS6 PKD2L2
ATP6V1F MSH6 CEP43 PGR PAQR5 CDHR1 HGFAC GSTA3 STX3 GSTA2 GSTA4 GSTA1 ACSM2A INSR STK11 RRH SPATA4 TSGA10 RD3 ELANE PARD3 TPSG1 MAST3 TIAL1 ATP6V1E1
PPP1R7 S100B GPR88 ABLIM3 NAT14 AURKA EXOC6 NEK3 CBY1 BLOC1S2 MBOAT7 MMP12 HOXB7 FGFR1 TUBB2A HSPA4 AANAT SAXO6 RAB11A FOXL1 ADCY8 KIF6 ARL6IP1 SNORA29 CFH
CACNA1D PALS1 TTLL7 MAP2 PIK3C2A OLIG2 WNT3A GLUL SEPTIN7P2 CLIC6 NEK4 NME3 TRAPPC8 AQP1 TSC2 RET NDE1 CHRM3 MAPT FOXM1 ASIC2 PCNA SFRP1 TRPM6 FLCN
NHERF1 SYP KCNU1 PDE4A NME4 HS3ST1 TBCCD1 ARTN TRPV5 KRT7 PDE6C CROCC FGF2 NUBP1 SNX10 FGFR4 TBC1D7 HAVCR1 DAAM2 JPH4 FGF1 POLL RGS9 MATN3 FOXD2
STRCP1 STRC PARD6B CHM GNB5 GUCA1A STARD6 MCHR2 AKAP11 THEMIS NUBP2 ADAM9 PAQR7 OXR1 TBX6 MREG SEPTIN12 S100A1 SEMA4A ATP6V1H PPP1R12A FGF13 NCAN SCD5 KLC3
RTN2 FGFRL1 CATSPER1 SPAM1 C3 MPP3 CYP24A1 IRF6 FHL1 MYO6 RILPL2 GOLGB1 CRYBA1 GFI1B MFRP PRPF31 SEPTIN7 HTR7 PLEKHB1 RDH5 STK38L CYP26B1 NOTO GRB14 CSNK1E
YWHAZ CAD ACVR1 RBP1 SLC16A8 NUB1 MAP1LC3A RGS11 TUBGCP4 MYO3A RFX5 SLC51A RGS6 FGFR2 UFM1 ARR3 CYP17A1 TADA3 FTCD PLA2G5 CLN3 SLC24A1 BTNL2 AK2 PACSIN1
PPT1 MYO15A FOXA2 PROK2 MACF1 HAS2 GFI1 KCNJ3 STX8 RAPSN HES5 AK1 SIL1 NUDC ATP2B2 DCTN2 DLG3 HSPD1 CA2 TRPA1 TJP2 GCA NME2 KIAA0319 HAS1
PRKAR2B NPR2 PLEKHN1 LHX1 AMD1 SFI1 SCD FTMT NUMB DLL1 CDKN1B SLC25A31 LIG3 RAB8B NPY5R LMLN TOPORS HOOK2 RHOD PRICKLE1 LGALS13 TMPRSS13 ZIC2 SMC3 PEBP1
HPRT1 GABARAPL2 EEF1A1P6 PHF12 INSM1 MYOC TUBA4A SSTR5 OCLN CNR1 NECTIN1 GPR162 RAB5C SFRP2 PDE4C SPTLC2 ANXA13 GPX4 RAB28 PI4KB ZBTB17 CRNN SENP3 SHBG TRIM10
MARK4 GRK5 HAP1 RUNX2 FNDC3A TRIM26 AMPH ATP2A2 SLC27A4 FGFR3 RAB18 CDSN TRIM15 SPTBN2 PRPF3 ATP6V0C CLIC4 XYLT2 MMP8 BDNF VCL CERK SMARCA2 ACO2 RAB11B
HMGCS2 DNM2 PRPF8 HYLS1 FABP5 TEK SREBF1 ALS2 HNRNPM NPY2R SEC63 ARFGEF2 DIDO1 HSP90AA1 PROS1 ADAMTS5 CHRNA4 SLC30A3 RABEP1 GABARAPL1 STAU2 GORASP2 LDB3 RGS7 PTOV1
